Gene list: ANASTROZOLE
Species: Homo sapiens
Database: Harmonizome dataset DGIdb Drug Targets 2026
Description: A 1,2,4-triazole compound having a 3,5-bis(2-cyano-2-propyl)benzyl group at the 1-position. (Chemical Entities of Biological Interest Ontology, CHEBI_2704)
Link: https://dgidb.org/results?searchType=drug&searchTerms=ANASTROZOLE
Set type: drug
Association: protein-drug associations by data aggregation and curation
Measurement: association by data aggregation

Genes (15):
CLDN11, DLG2, ZNF613, CCDC148, CSMD1, CYP19A1, IGF2, CYP1B1, MAP4K4, PGR, TUBB1, ESR1, ERBB2, CYP2C9, CYP3A4
